GO term: protein targeting to membrane
Species: Drosophila melanogaster
Database: Gene Ontology annotations
Description: The process of directing proteins towards a membrane, usually using signals contained within the protein.
Identifier: GO:0006612
Synonyms: protein membrane targeting; protein-membrane targeting
Parent terms: is a protein targeting; is a establishment of protein localization to membrane
Child terms with annotated genes: cotranslational protein targeting to membrane (18); post-translational protein targeting to endoplasmic reticulum membrane (10)
Aspect: biological process
Evidence codes: IBA biological aspect of ancestor; IDA direct assay; IMP mutant phenotype; TAS traceable author statement

Genes annotated directly (3):
- boca (boca): involved in, IMP PMID:12581524
- cora (coracle): involved in, TAS PMID:12565697
- Xport-A (exit protein of rhodopsin and TRP A): involved in, IDA PMID:22099462

Genes annotated directly: involved in, IBA (25):
- app (approximated)
- CG10344 (uncharacterized protein)
- CG13029 (uncharacterized protein)
- CG1407 (uncharacterized protein)
- CG17075 (uncharacterized protein)
- CG17195 (uncharacterized protein)
- CG17196 (uncharacterized protein)
- CG17197 (uncharacterized protein)
- CG17198 (uncharacterized protein)
- CG17287 (uncharacterized protein)
- CG18810 (uncharacterized protein)
- CG4483 (uncharacterized protein)
- CG4676 (uncharacterized protein)
- CG4956 (uncharacterized protein)
- CG5196 (uncharacterized protein)
- CG5447 (uncharacterized protein)
- CG5742 (uncharacterized protein)
- CG8314 (uncharacterized protein)
- Dnz1 (DNZDHHC/NEW1 zinc finger protein 11)
- gNacalpha (germinal nascent polypeptide-associated complex alpha subunit)
- Nacalpha (Nascent polypeptide associated complex protein alpha subunit)
- RabGGTb (Rab geranylgeranyltransferase subunit beta)
- Rep (Rab escort protein)
- Vps37B (Vacuolar protein sorting 37B)
- Vsp37A (Vacuolar protein sorting 37A)

Further genes annotated to more specific terms (23):
7SLRNA:CR32864, 7SLRNA:CR42652, CG13426, CG5885, CG7215, CG8860, Sec61alpha, Sec61beta, Sec61gamma, Sec63, Sec71, Sgt, Sil1, Srp14, Srp19, Srp54k, Srp68, Srp72, Srp9, SrpRalpha, SrpRbeta, TRAM, Trp1
